Organism: Dictyostelium discoideum
Source: Gene Ontology annotations
Aspect: cellular component
Evidence codes: IBA biological aspect of ancestor; IEA electronic annotation; ISS sequence or structural similarity

Genes annotated directly (3):
- crop (Luc7 family protein): part of, IEA; ISS; IBA
- snrpC (C2H2-type zinc finger-containing protein): part of, IEA; ISS; IBA
- snrpE (small nuclear ribonucleoprotein E): part of, ISS; IBA; IEA

Genes annotated directly: part of, ISS; IBA (6):
prp40, snrp70, snrpb, snrpD2, snrpF, snrpG

Genes annotated directly: part of, IBA (5):
- DDB_G0293596 (hypothetical protein)
- prpf39 (pre-mRNA processing factor 39)
- snrpB2 (U2 small nuclear ribonucleoprotein B)
- snrpD1 (LSM domain-containing protein)
- snrpD3 (LSM domain-containing protein)

GO term: U1 snRNP
A ribonucleoprotein complex that contains small nuclear RNA U1, a heptameric ring of Sm proteins, as well as several proteins that are unique to the U1 snRNP, most of which remain associated with the U1 snRNA both while the U1 snRNP is free or assembled into a series of spliceosomal complexes.
Identifier: GO:0005685
Synonyms: snRNP U1
Parent terms: is a spliceosomal snRNP complex
